# PD128047

Organism: Homo sapiens
Source: Probes & Drugs

Targets (4):
- CYP3A4 (cytochrome P450 family 3 subfamily A member 4): biochemical pActivity 4.53
- NR1H3 (nuclear receptor subfamily 1 group H member 3): biochemical pActivity 7.09; cellular pActivity 6.61
- NR1H2 (nuclear receptor subfamily 1 group H member 2): cellular pActivity 8.31
- CYP2C9 (cytochrome P450 family 2 subfamily C member 9): biochemical pActivity 6.21
